Compound: MORPHOLINECARBAMODITHIOATE SODIUM SALT
Species: Homo sapiens
Database: Probes & Drugs

Targets (6):
- CA12 (carbonic anhydrase 12): biochemical pActivity 8.47
- CAH2: biochemical pActivity 9.1
- CYP21A2 (cytochrome P450 family 21 subfamily A member 2): biochemical pActivity 7.86
- CA1 (carbonic anhydrase 1): biochemical pActivity 9.06
- CA2 (carbonic anhydrase 2): biochemical pActivity 9.02
- CA9 (carbonic anhydrase 9): biochemical pActivity 8.21
